Large tarsal bones
Homo sapiens, Human Phenotype Ontology gene annotations

Identifier: HP:0004679
Synonyms: Large ankle bones
Parent terms: is a Abnormality of the tarsal bones

Genes with this phenotype in their diseases (1):
- COL11A2 (collagen type XI alpha 2 chain): otospondylomegaepiphyseal dysplasia, autosomal recessive (OMIM:215150)
